# regulation of intestinal epithelial structure maintenance

Organism: Mus musculus
Source: Gene Ontology annotations
Aspect: biological process
Evidence codes: IDA direct assay

Any process that modulates the rate, frequency, or extent of intestinal epithelial structure maintenance, a tissue homeostatic process required for the maintenance of the structure of the intestinal epithelium.

Genes annotated directly (1):
- Neurod1 (neurogenic differentiation 1): involved in, IDA PMID:9512516

Further genes annotated to more specific terms (2):
Slc22a21, Slc22a5

Identifier: GO:0060730
Parent terms: is a regulation of digestive system process
Regulates: regulates intestinal epithelial structure maintenance
Child terms with annotated genes: positive regulation of intestinal epithelial structure maintenance (2)
